Organism: Schizosaccharomyces pombe
Source: PomBase single-locus phenotype annotations

Genes whose perturbation gives this phenotype (1):
- pap1 (DNA-binding transcription factor, oxidative stress-responsive Pap1/Caf3): pap1-C532A (amino_acid_mutation, Not assayed or wild type, transcript expression level) PMID:12100563; pap1-C278A (amino_acid_mutation, Not assayed or wild type, transcript expression level) PMID:12100563; pap1-C501A (amino_acid_mutation, Not assayed or wild type, transcript expression level) PMID:12100563; 3 more

Phenotype: normal RNA level during cellular response to DEM
A cell phenotype observed in the vegetative growth phase of the life cycle in which the amount of RNA measured in a cell during a cellular response to diethyl maleate (DEM) is normal (i.e. indistinguishable from wild type). Total RNA or a specific RNA, such as the mRNA transcribed from a gene of interest, may be affected.
Identifier: FYPO:0002146
Synonyms: normal RNA level during cellular response to DEM during vegetative growth; normal RNA level during cellular response to diethyl maleate; normal transcript level during cellular response to DEM
Parent terms: is a normal RNA level during vegetative growth
